# transporter complex

Organism: Escherichia coli K-12
Source: Gene Ontology annotations
Aspect: cellular component
Evidence codes: IBA biological aspect of ancestor; IDA direct assay; NAS non-traceable author statement

A protein complex facilitating transport of molecules (proteins, small molecules, nucleic acids) into, out of or within a cell, or between cells.

Genes annotated directly (10):
- lptA (lipopolysaccharide transport system protein LptA): part of, IDA PMID:29449493
- lptB (lipopolysaccharide transport system ATP binding protein LptB): part of, IDA PMID:29449493
- lptC (lipopolysaccharide transport system protein LptC): part of, IDA PMID:29449493
- lptD (lipopolysaccharide assembly protein LptD): part of, IDA PMID:29449493; IBA
- lptE (lipopolysaccharide assembly protein LptE): part of, IDA PMID:29449493; IBA
- lptF (lipopolysaccharide transport system protein LptF): part of, IDA PMID:29449493
- lptG (lipopolysaccharide transport system protein LptG): part of, IDA PMID:29449493
- mdtN (putative multidrug efflux pump membrane fusion protein): part of, NAS PMID:19429622
- mdtO (putative multidrug efflux pump subunit MdtO): part of, NAS PMID:19429622
- mdtP (putative multidrug efflux pump outer membrane channel): part of, NAS PMID:19429622

Further genes annotated to more specific terms (289):
acrA, acrB, acrD, acrE, acrF, afuC, alsA, alsB, alsC, araF, araG, araH, argT, artI, artJ, artM, artP, artQ, atpA, atpB, atpC, atpD, atpE, atpF, atpG,
atpH, btuB, btuC, btuD, btuF, ccmA, ccmB, ccmC, ccmD, ccmE, chbA, chbB, chbC, cirA, crr, csgE, csgF, csgG, cydC, cydD, cyoA, cyoB, cyoC, cyoD, cysA,
cysP, cysU, cysW, ddpA, ddpB, ddpC, ddpD, ddpF, dppA, dppB, dppC, dppD, dppF, emrA, emrB, emrE, emrK, emrY, exbB, exbD, fecA, fecB, fecC, fecD, fecE,
fepA, fepB, fepC, fepD, fepG, fetA, fetB, fhuA, fhuB, fhuC, fhuD, fhuE, fiu, fliI, fruA, fruB, frvA, frvB, frwB, frwC, frwD, gatA, gatB, glnH, glnP,
glnQ, gltI, gltJ, gltK, gltL, gsiA, gsiB, gsiC, gsiD, hisJ, hisM, hisP, hisQ, kdpA, kdpB, kdpC, kdpF, kefB, kefC, kefF, kefG, livF, livG, livH, livJ,
livK, livM, lolC, lolD, lolE, lsrA, lsrB, lsrC, lsrD, macA, macB, malE, malF, malG, malK, manX, manY, manZ, mdtA, mdtB, mdtC, mdtI, mdtJ, metI, metN,
metQ, mglA, mglB, mglC, mlaB, mlaD, mlaE, mlaF, modA, modB, modC, modF, mppA, msbA, mtlA, nikA, nikB, nikC, nikD, nikE, nuoA, nuoB, nuoC, nuoE, nuoF,
nuoG, nuoH, nuoI, nuoJ, nuoK, nuoL, nuoM, nuoN, ompF, oppA, oppB, oppC, oppD, oppF, osmF, phnD, potA, potB, potC, potF, potG, potH, potI, pqqU, proV,
proW, proX, pstA, pstB, pstC, pstS, ptsA, ptsG, rbsA, rbsB, rbsC, sapA, sapB, sapC, sapD, sapF, sbp, sgcA, sgcB, sgcC, srlA, srlB, srlE, ssuA, ssuB,
ssuC, tauA, tauB, tauC, tcyJ, tcyL, tcyN, thiB, thiP, thiQ, tolC, tonB, ugpA, ugpB, ugpC, ugpE, ulaA, ulaB, ulaC, xylF, xylG, xylH, yadH, yadI, ybhF,
ybhR, ybhS, ycjN, ycjO, ycjP, ydcS, ydcT, ydcU, ydcV, yehW, yehX, yehY, yejA, yejB, yejE, yejF, ygaH, ygaZ, ygiS, yhdX, yhdY, yhdZ, yiaM, yiaN, yiaO,
yjfF, ynjB, ynjC, ynjD, yojI, yphD, yphE, yphF, ytfQ, ytfR, ytfT, znuA, znuB, znuC

Identifier: GO:1990351
Parent terms: is a protein-containing complex
Child terms with annotated genes: tripartite ATP-independent periplasmic transporter complex (3); transmembrane transporter complex (286); phospholipid-translocating ATPase complex (4)
